Organism: Homo sapiens
Source: Enrichr
Each entry lists genes associated with a disease.

IRF9, ISG15, USP18, AFF2, SPTBN2, CD200 (Boutonneuse fever)
FAM120AOS, PCNP, MRPS34, FHL3, OCIAD2, CHMP3, MRPL23, MRPL12 (Brain glioma)
EYA1, SIX5, TBX22, GDF3, KCTD1, IRF6, TFAP2A (Branchiooculofacial syndrome)
NXF1, FRAS1, SALL1, EYA1, EYA2, SIX5, HOXA2, TAP1 (Branchiootorenal syndrome)
MUC1, XK, ERBB2, PIP, IGF1, BRCA1, PGR, ESR1 (Breast disease)
MED12, HERC4, RHOXF2, ERBB2, PGR, ESR1, PTS (Breast fibroadenoma)
COL1A2, COL1A1, FKBP10, FKBP2, P3H1, CRTAP, PPIB (Bruck syndrome)
AGBL1, MRGPRX3, PBK, KERA, FBN1 (Bullous keratopathy)
GNA13, RFXANK, CEBPZ, MAPRE2, MAPRE3 (Burkitt lymphoma)
ST7L, SCN9A, ARTN, SHPK, TRPV1 (Burning mouth syndrome)
ACE, XPNPEP2, F12, SERPING1, KLK4, MASP2, PRCP, KLKB1 (C1 inhibitor deficiency)
CHIC2, LHB, KANSL3, ZBTB22, DNASE2, CTRC (Calcific tendinitis)
SRY, WWP2, SOX9, SOX8, SOX5, SOX6 (Campomelic dysplasia)
CHRNB3, MOGS, BAZ2B, SLC17A8, DDN, AHSA1 (Cannabis abuse)
PKHD1, TMEM67, WDR19, NPHP3, ETFA, AGER, GLIS2 (Caroli disease)
GYPB, DYNLRB1, TRW-CCA7, HSPD1, HSPE1, ARF6 (Carrion's Disease)
TRDN, RYR3, SYPL2, TPM3, FKBP1C, ADGRG2 (Central core myopathy)
DUSP10, IL21, CD8B, SLCO1A2, BMS1, STX6, EIF2AK3, MOBP (Central nervous system disease)
MTX3, KLHL14, TEDC2, FDCSP, MIR151B (Central nervous system lymphoma)
ABRA, ERCC6L, HSPB6, KCNMB2, SLC25A44 (Cerebral amyloid angiopathy)
ABTB1, ADCK2, OR4X2, CDIP1, TSR2, DRC2, KIF1C, DDX41 (Cervical dystonia)
COL5A2, P3H1, PLOD1, CRTAP, HOXA3, EVX1, SERPINH1 (Cervical incompetence)
CD79A, CDKN2A, SERPIND1, FLNA, MT-TG (Cervicitis)
PRDX6, WT1, HGS, CD4, HSPD1, HSPE1 (Chancroid)
RALGAPB, CD79A, CD4, AMHR2, DPT, CD8A, LTF (Chickenpox)
RUNDC3A, TRAPPC11, MLST8, ME2, CACNG3, TRAK1, CACNG4 (Childhood absence epilepsy)
SLX4IP, AVEN, BORCS5, RP11-137H2, MIR3941, PRED60 (Childhood acute lymphocytic leukemia)
TCFL5, PRRT2, PPFIBP2, SHC3, PCCA, ZSCAN18, ROS1 (Cholangiocarcinoma)
CRP, SPMAP2, ADAM17, PRSS27, CCK, NODAL (Cholecystitis)
CRISP2, ABCB4, GPR35, ELOVL6, IFRD2 (Cholecystolithiasis)
LIPF, GOT1, STAR, LDLRAP1, PNLIP (Cholesterol ester storage disease)
CCNB3, ZNF133, TUBA1C, USP6, H3-3A, PTH1R (Chondroblastoma)
SLC12A3, BCKDHA, SPTA1, GALNT3, ENPP1, ANKH, ALPL (Chondrocalcinosis)
MIR3185, HSA-MIR-1237-3P, HSA-MIR-140-3P, RPS23, NPIPB15, TMEM144, SAMD5 (Chordoma)
ZNF362, RBP3, MRAP, SAG, CD40LG, AZIN2 (Chorioretinitis)
GGT6, TTR, MYBBP1A, SPNS2, ZMYND10, PLS1, GFAP, SMTNL2 (Choroid plexus papilloma)
ZAP70, CD38, GPRC5D, SOX11, CLLU1 (Chromosome 13q14 deletion syndrome)
RTL1, SIN3A, CYP11A1, ARID3B, STRA6, SEMA7A (Chromosome 15q24 deletion syndrome)
SERPINB4, SALL3, PTER, SERPINB10, GALR1, TSHZ1, MBP, SERPINB8 (Chromosome 18q deletion syndrome)
TUBA8, CECR2, TBX1, MED15, CLTCL1, ZNF74, TOP3B, LZTR1 (Chromosome 22q11.2 microduplication syndrome)

Collection: Jensen DISEASES
